renal protein absorption (GO:0097017)
Homo sapiens, miEAA, GO Annotations indirect mature

microRNAs (30):
hsa-miR-103b, hsa-miR-1226-5p, hsa-miR-124-3p, hsa-miR-1304-5p, hsa-miR-3126-5p, hsa-miR-3194-3p, hsa-miR-335-5p, hsa-miR-4510, hsa-miR-4533, hsa-miR-4747-5p, hsa-miR-5196-5p, hsa-miR-548an, hsa-miR-558, hsa-miR-5691, hsa-miR-584-3p, hsa-miR-603, hsa-miR-6127, hsa-miR-6129, hsa-miR-6130, hsa-miR-6133, hsa-miR-6728-3p, hsa-miR-6734-5p, hsa-miR-6805-3p, hsa-miR-6828-3p, hsa-miR-6834-5p,
hsa-miR-6875-5p, hsa-miR-767-3p, hsa-miR-8080, hsa-miR-8485, hsa-miR-9500
